ZNF587B (zinc finger protein 587B)
Homo sapiens, ChEA3 tissue library, other lower GI

Content: genes co-expressed with the factor in samples of this tissue

Co-expressed genes (300):
SMAD2, BIRC6, RALGAPA1, DMXL1, LRBA, ZNF417, RBM15, DOP1A, ZNF460, WDR7, BLTP1, ATAD2B, RP11-536C10.3, PRR14L, DENND4C, ARFGEF1, ZBED6, SPG11, ZNF91, FRK, OTULIN, SMG1P3, UNC80, LRIG2, RGPD6,
BRWD1, ZNF808, AC092881.1, SMG1, MGA, USP34, ARID2, HERC1, GPATCH2L, ZBTB37, ZNF407, LCOR, ZNF124, CDC42EP3P1, MYCBP2, MKLN1, ZNF782, TET2, UBR5, USP24, NDUFS1, ASH1L, MED13, PARP8, PHF3,
NRIP1, SMCHD1, CEP192, RICTOR, SETX, ZNF780A, TRPM7, ERCC6, ARIH1, MCM9, AVL9, MED13L, HEATR5B, UBR3, FAM135A, PDE4DIP, ALS2, CLASP2, UBR1, PHF20L1, ZZZ3, GDAP2, MDN1, RELCH, ARHGAP5,
UBR2, ZNF451, INTS6, N4BP2, DICER1, B4GALNT2, RBM12B, JMJD1C, SETD2, DMXL2, MAB21L3, INO80D, USP15, BMPR1A, SCAF8, STAG1, ZNF280D, CEP350, RNF169, CYB5R4, FBXL4, LIN7C, ZNF638, PUS7L, ZC3H11D,
DYRK1A, MYO9A, PCF11, DENND4A, ZNF484, RLF, NF1, STXBP5, PANK3, CHD1, PPP6R3, WAPL, RAPGEF2, RPAP2, AKR1B15, LCORL, ZNF805, SNX13, NEGR1, GNAI3, CLN5, WDFY3, HECTD1, SECISBP2, ZNF776,
NCOA2, KYNU, STXBP4, UTRN, IFNK, RAPGEF6, EPB41L5, OCLN, TRIP12, RIF1, ATE1, AQR, NCBP1, COL10A1, GADL1, ICE1, ASB3, RP11-453N18.1, AL023806.1, PCNX1, PDK1, TASOR2, NHLRC2, EVI5, ZNF28,
ZSCAN30, VPS13A, ERCC6L2, NIPBL, ARHGEF9, SMG1P5, TAS2R30, SFT2D2, ZNF141, MBNL3, DST, MON2, RANBP2, SRD5A1, ATF7IP, TAS2R64P, GAPDHP39, PATJ, PDS5A, RTTN, ARID1B, TRAPPC11, BRWD3, UBE3A, TRIP11,
ALPK1, NR2C2, CLTC, ZNF644, AGFG1, PEX1, TPH2, VPS13C, CH17-472G23.4, SMG1P1, UHRF2, PIK3C3, RIC1, APC, SLC35F5, BPTF, ITPR2, TMEM182, FBXO38, NCKAP1, TBL1XR1, SMG1P2, SHPRH, REL, KDM4C,
LRP6, CRYBG3, ZNF549, MORC3, USF3, RC3H1, ARHGEF12, ALMS1, TESPA1, RAB3GAP2, TOGARAM1, CPLANE1, RAB11FIP1P1, FAM241A, BAZ2B, IGFL4, ARL5A, MBD5, ZNF207, TRAPPC8, RP11-9J18.1, MAP3K1, RGPD8, RP11-631M6.3, MLH3,
ARFGEF2, TRAPPC3L, ERBIN, ZNF292, EPG5, VCPIP1, TULP4, CAND1, RLIM, KDM6A, AC024560.3, FER, KNTC1, PCM1, ATP7A, ZDHHC21, NSD1, ZMYM4, KIAA1328, RP11-820K3.4, RNF217, SKIL, MSH6, OPA1, ZNF462,
AP5M1, TPP2, NUP205, RP11-1023L17.1, DNAJC13, ZNF480, ATP11B, RABGAP1L, PPIP5K2, SPAG9, NNT, B3GALT2, ZNF780B, SOS2, NOPCHAP1, HERC4, DDX18P1, CCSER1, PTPRK, SBF2, WDPCP, ECPAS, AC000367.1, ANKRD17, NBAS,
ARHGAP42, ZMYM2, MIPOL1, FSIP2, ZC3H11A, TPR, HACE1, ATM, GAPVD1, KIAA0825, DENND11, CFLAR, OXNAD1, DDHD1, GOLGA4, ARMC8, INO80, FGF13, NBEA, TAS2R15P, TAF1, MMS22L, KMT2C, FGD6, ATP9B
